Set: BL1238 (MAML1)
Species: Homo sapiens
Database: Harmonizome dataset NURSA Protein Complexes
Set type: protein complex
Association: protein-protein complex associations by identification of protein in complex recovered using IP-MS
Measurement: protein complex by immuno-precipitation followed by mass spectrometry

Genes (157):
ANLN, ARHGEF2, IKBIP, GPI, PBRM1, U2AF1, WAPL, CNOT10, PCBP2, RC3H1, MAGED2, GTF2I, NLRP11, TRIP13, TUBA1B, RAVER1, TUBB, FEN1, FAM161A, GATAD2A, TANC1, DDX5, DDX39A, B3GLCT, SYMPK,
WDR91, HSPA6, CCT4, SCAF8, RPRD2, CCDC102A, NOLC1, KIF23, BBS12, CNOT1, GCN1, CCT2, HSPA1B, CLASP2, HNRNPF, RFC3, ACTL6A, DDB1, DNM2, HSPD1, FHL2, TKT, SMARCA4, RAD50, CRBN,
DDX17, NUMA1, HSPA5, CAPN1, SMARCC1, RCN1, YWHAB, RBBP5, IGFBP3, GEMIN5, PPIA, EIF4A1, CTNND1, U2SURP, SMC4, PTBP1, HNRNPK, PARP1, CASP8AP2, PCBP1, HSPA8, NIBAN2, SF3B3, EIF4G1, CNN2,
TOP2B, MYH9, RBBP4, HNRNPD, SFPQ, CCAR1, SNX25, RIF1, RACGAP1, HNRNPH2, EEF1A1, MAML1, RBPJ, WDR5, NOTCH1, EEF1A2, CEP78, HSP90AB1, YWHAE, AHNAK, CKAP5, SMARCC2, HCFC1, ALDOA, SCYL2,
RFC2, TUBB4B, NDRG1, HDLBP, KDM5C, ARF4, NUP153, DIAPH3, RPLP0, SIMC1, WDR81, TUBA3E, NUP133, PDXDC1, EIF4A3, POLDIP3, ACTC1, ENO1, RPS27A, RFC4, CCT7, EIF4A2, VIM, CCT3, ACTB,
NOTCH2, CLASP1, DNAJA1, TUBA4A, TRIM28, WRNIP1, BAG4, HSPA1L, MATR3, KIF11, ANXA2, TTK, GMIP, ARCN1, SEPTIN9, NONO, DSP, CEP170, SEPTIN2, HNRNPU, SNRPE, RPL11, API5, HSP90AA1, LMNA,
RUVBL2, DMAP1, IQGAP1, TOP2A, DCD, KPNA1, PATL1
